positive regulation of extrinsic apoptotic signaling pathway via death domain receptors
Homo sapiens, Gene Ontology annotations

Any process that activates or increases the frequency, rate or extent of extrinsic apoptotic signaling pathway via death domain receptors.

Identifier: GO:1902043
Synonyms: up regulation of extrinsic apoptotic signaling pathway via death domain receptors; up-regulation of extrinsic apoptotic signaling pathway via death domain receptors; upregulation of extrinsic apoptotic signaling pathway via death domain receptors
Parent terms: is a regulation of extrinsic apoptotic signaling pathway via death domain receptors; is a positive regulation of extrinsic apoptotic signaling pathway
Regulates: positively regulates extrinsic apoptotic signaling pathway via death domain receptors
Child terms with annotated genes: positive regulation of TRAIL-activated apoptotic signaling pathway (1)
Aspect: biological process
Evidence codes: IDA direct assay

Genes annotated directly (3):
- SFRP1 (secreted frizzled related protein 1): involved in, IDA PMID:9391078
- PMAIP1 (phorbol-12-myristate-13-acetate-induced protein 1): involved in, IDA (part of response to dsRNA) PMID:15705586
- THBS1 (thrombospondin 1): involved in, IDA PMID:18726995

Further genes annotated to more specific terms (1):
ATF3
